cholangitis
Rattus norvegicus, Rat Genome Database disease ontology annotations

A bile duct disease that is an inflammation of the bile duct.

Identifier: DOID:9446
Synonyms: cholangitides
Parent terms: is a bile duct disease
Child terms with annotated genes: sclerosing cholangitis (19); chronic cholangitis (1)
Evidence codes: IEP expression pattern; ISO sequence orthology

Genes annotated directly (14):
- Nras (NRAS proto-oncogene, GTPase): ISO PMID:30690835
- Pkhd1 (PKHD1 ciliary IPT domain containing fibrocystin/polyductin): ISO PMID:29158418
- Egr1 (early growth response 1): ISO from CTD PMID:25055964
- Krt19 (keratin 19): ISO from CTD PMID:25055964
- Muc17 (mucin 17, cell surface associated): IEP PMID:19032457
- Tgfb2 (transforming growth factor, beta 2): ISO from CTD PMID:25055964
- Abcb4 (ATP binding cassette subfamily B member 4): ISO from ClinVar PMID:25741868; ISO from CTD PMID:8698195
- Col1a1 (collagen type I alpha 1 chain): ISO from CTD PMID:25055964
- Timp1 (TIMP metallopeptidase inhibitor 1): ISO from CTD PMID:25055964
- Ccl2 (C-C motif chemokine ligand 2): treatment, IEP PMID:17102917
- Vdr (vitamin D receptor): ISO PMID:28146070
- Cxcl2 (C-X-C motif chemokine ligand 2): treatment, IEP PMID:17102917
- Itgb6 (integrin subunit beta 6): ISO from CTD PMID:25055964
- Tlr2 (toll-like receptor 2): disease progression, ISO PMID:30340822

Further genes annotated to more specific terms (17):
Bcl2l11, Cftr, Cldn1, Dcdc2a, Dnase1, Dock8, Gnrhr, Hif1a, Krt18, Mir155, Mir200b, Mst1, Nos2, RT1-Bb, Tnf, Ubash3a, Vegfa
